Set: PMC10337103-13046 2023 2747 MOESM2 ESM.pdf-3-ENSG00000185507 IRF7
Species: Homo sapiens
Database: Enrichr library Rummagene transcription factors
Study: PMC10337103
Set type: gene sets mined from supplementary tables of open-access papers
Resource: https://rummagene.com/

Genes (44):
- ACACB (acetyl-CoA carboxylase beta)
- ALOX15 (arachidonate 15-lipoxygenase)
- AP3B2 (adaptor related protein complex 3 subunit beta 2)
- ARHGAP33 (Rho GTPase activating protein 33)
- BSCL2 (BSCL2 lipid droplet biogenesis associated, seipin)
- CALCR (calcitonin receptor)
- CARMIL3 (capping protein regulator and myosin 1 linker 3)
- CATSPERG (catsper channel auxiliary subunit gamma)
- CCDC74A (coiled-coil domain containing 74A)
- CCDC74B (coiled-coil domain containing 74B)
- CEP126 (centrosomal protein 126)
- COL1A1 (collagen type I alpha 1 chain)
- CPNE4 (copine 4)
- CRISPLD1 (cysteine rich secretory protein LCCL domain containing 1)
- DNAAF3 (dynein axonemal assembly factor 3)
- DPY19L1 (dpy-19 like C-mannosyltransferase 1)
- DYRK1B (dual specificity tyrosine phosphorylation regulated kinase 1B)
- IRF5 (interferon regulatory factor 5)
- ITPR1 (inositol 1,4,5-trisphosphate receptor type 1)
- JAZF1 (JAZF zinc finger 1)
- KCNH2 (potassium voltage-gated channel subfamily H member 2)
- LRRC37A (leucine rich repeat containing 37A)
- LRRC37A2 (leucine rich repeat containing 37 member A2)
- LRRC37A3 (leucine rich repeat containing 37 member A3)
- LRRC37B (leucine rich repeat containing 37B)
- MICALL2 (MICAL like 2)
- MYO15B (myosin XVB)
- N4BP3 (NEDD4 binding protein 3)
- NECAB1 (N-terminal EF-hand calcium binding protein 1)
- NES (nestin)
- PARD3B (par-3 family cell polarity regulator beta)
- PPM1J (protein phosphatase, Mg2+/Mn2+ dependent 1J)
- RAPGEF5 (Rap guanine nucleotide exchange factor 5)
- RPRM (reprimo, TP53 dependent G2 arrest mediator homolog)
- SLC39A6 (solute carrier family 39 member 6)
- TCAF2 (TRPM8 channel associated factor 2)
- TCAF2C (TRPM8 channel associated factor 2C)
- TGFBR2 (transforming growth factor beta receptor 2)
- THEM4 (thioesterase superfamily member 4)
- ULBP1 (UL16 binding protein 1)
- ULBP2 (UL16 binding protein 2)
- ULBP3 (UL16 binding protein 3)
- USP51 (ubiquitin specific peptidase 51)
- VIPR1 (vasoactive intestinal peptide receptor 1)
